Gene list: PMC4384327-12859 2014 432 MOESM6 ESM.pdf-12-CSNK2A2 CSNK2A2
Species: Homo sapiens
Database: Enrichr library Rummagene kinases
Study: PMC4384327
Set type: gene sets mined from supplementary tables of open-access papers
Resource: https://rummagene.com/

Genes (65):
EIF4G3, DAZAP1, ADAM10, CUL4A, NCAPD2, NCOR2, SARS2, HBEGF, STMN2, L1CAM, HNRNPCL2, DKC1, JAK1, ACE2, B4GALT1, ITGB8, CDKN2A, GTF2B, ADORA2A, LUC7L2, TCF7L2, NEDD4, DDX3X, EIF3J, SNRNP70,
PRKCE, PLSCR1, GRK5, HNRNPCL1, RAD18, TPM2, CSTA, RPL18A, RIPK3, TRAF1, HNRNPCL4, B2M, SIMC1, TRADD, PRKCI, NHERF2, FANCC, EEF1D, SRSF1, GTF3C4, TCF4, BLVRB, AKAP8L, ADAM17, SUMO3,
ISYNA1, CLCN7, TGFB2, S100A13, S100A11, STX1A, IST1, HNRNPC, RXRA, HNRNPM, RETREG2, HSD17B4, APLP2, ORC1, LMNB1
